Organism: Rattus norvegicus
Source: Gene Ontology annotations
Aspect: biological process
Evidence codes: IBA biological aspect of ancestor; IEA electronic annotation; IMP mutant phenotype; ISO sequence orthology; ISS sequence or structural similarity

Genes annotated directly (4):
- Stx1a (syntaxin 1A): involved in, IMP PMID:11762430
- Napb (NSF attachment protein beta): acts upstream of or within, ISO | involved in, IBA
- Nsf (N-ethylmaleimide sensitive factor, vesicle fusing ATPase): involved in, IEA; ISS (has input synaptobrevin 2-SNAP-25-syntaxin-1a complex)
- Napa (NSF attachment protein alpha): acts upstream of or within, ISO | involved in, IBA

GO term: SNARE complex disassembly
The disaggregation of the SNARE protein complex into its constituent components. The SNARE complex is a protein complex involved in membrane fusion; a stable ternary complex consisting of a four-helix bundle, usually formed from one R-SNARE and three Q-SNAREs with an ionic layer sandwiched between hydrophobic layers.
Identifier: GO:0035494
Parent terms: is a protein-containing complex disassembly; part of vesicle-mediated transport
